# protein K63-linked deubiquitination (GO:0070536)

Organism: Homo sapiens
Source: miEAA, GO Annotations indirect mature

microRNAs (887):
hsa-miR-924, hsa-miR-215-5p, hsa-miR-3200-5p, hsa-miR-6868-3p, hsa-miR-4680-3p, hsa-miR-24-3p, hsa-miR-6738-5p, hsa-miR-4650-3p, hsa-miR-6859-3p, hsa-miR-23c, hsa-miR-9-3p, hsa-miR-4659a-3p, hsa-miR-5706, hsa-miR-216a-3p, hsa-miR-548ah-3p, hsa-miR-550a-3-5p, hsa-miR-548x-3p, hsa-miR-4760-3p, hsa-miR-200c-3p, hsa-miR-548ar-3p, hsa-miR-1305, hsa-miR-7854-3p, hsa-miR-4273, hsa-miR-548as-5p, hsa-miR-95-5p,
hsa-miR-548av-5p, hsa-miR-548ap-5p, hsa-miR-4644, hsa-miR-5197-5p, hsa-miR-6771-3p, hsa-miR-211-3p, hsa-miR-877-3p, hsa-miR-23b-3p, hsa-miR-922, hsa-miR-596, hsa-miR-6873-3p, hsa-miR-6757-5p, hsa-miR-3184-3p, hsa-miR-6499-3p, hsa-miR-574-5p, hsa-miR-6769a-3p, hsa-miR-6876-5p, hsa-miR-548l, hsa-miR-3927-3p, hsa-miR-3692-5p, hsa-miR-4488, hsa-miR-4476, hsa-miR-4723-5p, hsa-miR-4524a-3p, hsa-miR-6077,
hsa-miR-3691-3p, hsa-miR-10a-5p, hsa-miR-651-5p, hsa-miR-548ay-5p, hsa-miR-5692c, hsa-miR-3157-5p, hsa-miR-383-3p, hsa-miR-629-3p, hsa-miR-4735-5p, hsa-miR-6780b-5p, hsa-miR-6085, hsa-miR-3179, hsa-miR-675-5p, hsa-miR-6766-5p, hsa-miR-421, hsa-miR-570-3p, hsa-miR-4533, hsa-miR-16-1-3p, hsa-miR-7977, hsa-miR-3126-3p, hsa-miR-576-5p, hsa-miR-6739-3p, hsa-let-7c-5p, hsa-let-7g-5p, hsa-miR-548aq-3p,
hsa-miR-6132, hsa-miR-6756-5p, hsa-miR-548g-3p, hsa-miR-4528, hsa-miR-4709-3p, hsa-miR-548am-3p, hsa-miR-1297, hsa-miR-3120-3p, hsa-miR-26a-5p, hsa-miR-15a-3p, hsa-miR-149-3p, hsa-miR-218-5p, hsa-miR-30a-5p, hsa-miR-658, hsa-miR-4537, hsa-miR-4443, hsa-miR-4716-5p, hsa-miR-885-5p, hsa-miR-650, hsa-miR-3679-3p, hsa-miR-1324, hsa-miR-1236-3p, hsa-miR-6839-5p, hsa-miR-933, hsa-miR-4322,
hsa-miR-409-3p, hsa-miR-362-3p, hsa-miR-125a-5p, hsa-miR-4253, hsa-miR-1236-5p, hsa-miR-3116, hsa-miR-181a-5p, hsa-miR-548s, hsa-miR-4482-5p, hsa-miR-4691-3p, hsa-miR-6740-3p, hsa-miR-4311, hsa-miR-612, hsa-miR-369-3p, hsa-miR-106b-5p, hsa-miR-1255b-5p, hsa-miR-4786-5p, hsa-miR-5699-3p, hsa-miR-6851-5p, hsa-miR-454-5p, hsa-miR-518e-5p, hsa-miR-18a-5p, hsa-let-7b-5p, hsa-miR-3689a-3p, hsa-miR-627-3p,
hsa-miR-6516-5p, hsa-miR-4677-5p, hsa-miR-3685, hsa-miR-6513-3p, hsa-let-7e-5p, hsa-miR-130b-3p, hsa-miR-3675-5p, hsa-miR-222-3p, hsa-miR-378j, hsa-miR-6781-3p, hsa-miR-939-3p, hsa-miR-6848-3p, hsa-miR-4329, hsa-miR-5011-5p, hsa-miR-30e-5p, hsa-miR-4252, hsa-miR-6127, hsa-miR-505-3p, hsa-miR-3148, hsa-miR-30c-5p, hsa-miR-6881-3p, hsa-miR-330-3p, hsa-miR-92a-3p, hsa-miR-4645-3p, hsa-miR-4781-3p,
hsa-miR-6878-5p, hsa-miR-942-5p, hsa-miR-3140-5p, hsa-miR-6860, hsa-miR-6086, hsa-miR-4725-3p, hsa-miR-548az-5p, hsa-miR-1298-3p, hsa-miR-520g-3p, hsa-miR-339-5p, hsa-miR-377-3p, hsa-miR-2392, hsa-miR-4789-5p, hsa-miR-4692, hsa-miR-6817-5p, hsa-miR-543, hsa-miR-6507-5p, hsa-miR-552-5p, hsa-miR-190a-5p, hsa-miR-875-5p, hsa-miR-3139, hsa-miR-6751-3p, hsa-miR-329-3p, hsa-miR-921, hsa-miR-548w,
hsa-miR-3606-3p, hsa-miR-6514-3p, hsa-miR-548a-5p, hsa-miR-320a-3p, hsa-miR-520c-5p, hsa-miR-520d-3p, hsa-miR-4310, hsa-miR-4279, hsa-miR-573, hsa-miR-3714, hsa-miR-937-5p, hsa-miR-3675-3p, hsa-miR-4510, hsa-miR-4728-3p, hsa-miR-6079, hsa-miR-6509-3p, hsa-miR-548o-5p, hsa-miR-6073, hsa-miR-6515-5p, hsa-miR-513a-5p, hsa-miR-182-3p, hsa-miR-526b-3p, hsa-miR-6768-5p, hsa-miR-6855-5p, hsa-let-7d-5p,
hsa-miR-301b-3p, hsa-miR-659-5p, hsa-miR-30d-5p, hsa-miR-92b-3p, hsa-miR-584-5p, hsa-let-7f-5p, hsa-miR-367-3p, hsa-miR-4780, hsa-miR-7110-3p, hsa-miR-6776-5p, hsa-miR-27a-3p, hsa-miR-7157-5p, hsa-miR-98-5p, hsa-miR-6779-5p, hsa-miR-3529-3p, hsa-miR-4295, hsa-miR-182-5p, hsa-miR-4500, hsa-miR-6799-5p, hsa-miR-6129, hsa-miR-1248, hsa-miR-6866-5p, hsa-miR-4764-5p, hsa-miR-526a-5p, hsa-miR-4262,
hsa-miR-6785-5p, hsa-miR-302c-5p, hsa-miR-192-5p, hsa-miR-302d-5p, hsa-miR-3186-5p, hsa-miR-583, hsa-miR-6890-5p, hsa-miR-212-3p, hsa-miR-2115-5p, hsa-miR-5002-5p, hsa-miR-523-5p, hsa-miR-3170, hsa-miR-1255a, hsa-miR-1227-3p, hsa-miR-218-2-3p, hsa-miR-7155-3p, hsa-miR-1237-3p, hsa-miR-335-5p, hsa-miR-3187-3p, hsa-miR-4278, hsa-miR-548b-5p, hsa-miR-3663-5p, hsa-miR-196b-5p, hsa-miR-361-5p, hsa-miR-548am-5p,
hsa-miR-7162-3p, hsa-miR-548f-3p, hsa-miR-4706, hsa-miR-5698, hsa-miR-302e, hsa-miR-4420, hsa-miR-4685-3p, hsa-miR-4711-3p, hsa-miR-4421, hsa-miR-3142, hsa-miR-152-3p, hsa-miR-132-3p, hsa-miR-193b-5p, hsa-miR-6718-5p, hsa-miR-3130-5p, hsa-miR-3926, hsa-miR-1199-5p, hsa-miR-4429, hsa-miR-6765-3p, hsa-miR-297, hsa-miR-3065-5p, hsa-miR-548v, hsa-miR-130a-5p, hsa-miR-432-5p, hsa-miR-3944-5p,
hsa-miR-526b-5p, hsa-miR-30c-1-3p, hsa-miR-124-3p, hsa-miR-125b-5p, hsa-miR-7850-5p, hsa-miR-6505-5p, hsa-miR-616-5p, hsa-miR-302c-3p, hsa-miR-384, hsa-miR-6847-3p, hsa-miR-188-3p, hsa-miR-6807-5p, hsa-miR-550b-2-5p, hsa-miR-511-3p, hsa-miR-4716-3p, hsa-miR-380-5p, hsa-miR-371b-5p, hsa-miR-5571-3p, hsa-miR-4255, hsa-miR-539-5p, hsa-miR-106a-3p, hsa-miR-455-3p, hsa-miR-101-3p, hsa-miR-4724-5p, hsa-miR-371a-5p,
hsa-miR-548ad-5p, hsa-miR-3667-3p, hsa-miR-1914-3p, hsa-miR-1271-3p, hsa-miR-6754-5p, hsa-miR-6887-5p, hsa-miR-374a-5p, hsa-miR-6715b-5p, hsa-miR-519e-5p, hsa-miR-1180-3p, hsa-miR-423-5p, hsa-miR-181a-2-3p, hsa-miR-4698, hsa-miR-7161-3p, hsa-miR-625-5p, hsa-miR-7113-3p, hsa-miR-302a-3p, hsa-miR-2114-3p, hsa-miR-125b-2-3p, hsa-miR-186-5p, hsa-miR-4782-5p, hsa-miR-520a-3p, hsa-miR-3622a-3p, hsa-miR-3934-5p, hsa-miR-541-3p,
hsa-miR-7114-5p, hsa-miR-769-5p, hsa-miR-4772-5p, hsa-miR-941, hsa-miR-605-5p, hsa-miR-335-3p, hsa-miR-6805-5p, hsa-miR-6867-3p, hsa-miR-6131, hsa-miR-107, hsa-miR-4688, hsa-miR-588, hsa-miR-3681-3p, hsa-miR-3916, hsa-miR-4766-3p, hsa-miR-520d-5p, hsa-miR-4424, hsa-miR-4768-3p, hsa-miR-30b-5p, hsa-miR-19a-3p, hsa-miR-7846-3p, hsa-miR-518d-5p, hsa-miR-708-5p, hsa-miR-6856-3p, hsa-miR-4753-5p,
hsa-miR-6870-5p, hsa-miR-548aj-3p, hsa-miR-519d-3p, hsa-miR-5589-5p, hsa-miR-34a-5p, hsa-miR-195-5p, hsa-miR-8054, hsa-miR-6128, hsa-miR-887-3p, hsa-miR-1200, hsa-miR-3174, hsa-miR-6859-5p, hsa-miR-3622b-3p, hsa-miR-4272, hsa-miR-580-5p, hsa-miR-191-5p, hsa-miR-6083, hsa-miR-4489, hsa-miR-4651, hsa-miR-4263, hsa-miR-412-3p, hsa-miR-3941, hsa-miR-106a-5p, hsa-miR-134-3p, hsa-miR-197-3p,
hsa-miR-4671-3p, hsa-miR-3689d, hsa-miR-6788-5p, hsa-miR-221-3p, hsa-miR-7-5p, hsa-miR-885-3p, hsa-miR-1273h-3p, hsa-miR-3973, hsa-miR-548e-3p, hsa-miR-142-3p, hsa-miR-6130, hsa-miR-4785, hsa-miR-3689b-3p, hsa-miR-518f-5p, hsa-miR-4466, hsa-miR-563, hsa-miR-93-5p, hsa-miR-4475, hsa-miR-8066, hsa-miR-643, hsa-miR-181c-5p, hsa-miR-6760-5p, hsa-miR-1277-3p, hsa-miR-6862-5p, hsa-miR-548k,
hsa-miR-6780b-3p, hsa-miR-1249-5p, hsa-miR-513b-3p, hsa-miR-377-5p, hsa-miR-1468-3p, hsa-miR-148a-3p, hsa-miR-3190-3p, hsa-miR-4434, hsa-miR-6133, hsa-miR-6883-5p, hsa-miR-4469, hsa-miR-152-5p, hsa-miR-548az-3p, hsa-miR-488-5p, hsa-miR-4458, hsa-miR-4728-5p, hsa-miR-4441, hsa-miR-32-5p, hsa-miR-3678-3p, hsa-miR-1197, hsa-miR-8081, hsa-miR-8073, hsa-miR-4739, hsa-miR-4633-5p, hsa-miR-6871-5p,
hsa-miR-4436b-5p, hsa-miR-378a-5p, hsa-miR-520e-3p, hsa-miR-550a-5p, hsa-miR-500b-5p, hsa-miR-21-5p, hsa-miR-4751, hsa-miR-139-5p, hsa-miR-519d-5p, hsa-miR-498-5p, hsa-miR-6811-3p, hsa-miR-4270, hsa-miR-28-5p, hsa-miR-450b-5p, hsa-miR-7705, hsa-miR-18a-3p, hsa-miR-608, hsa-miR-548ae-5p, hsa-miR-6831-5p, hsa-miR-5700, hsa-miR-520a-5p, hsa-miR-2278, hsa-miR-1323, hsa-miR-548t-5p, hsa-miR-3913-5p,
hsa-miR-3122, hsa-miR-183-5p, hsa-miR-8063, hsa-miR-6733-3p, hsa-miR-4667-3p, hsa-let-7a-5p, hsa-miR-508-5p, hsa-miR-5680, hsa-miR-1292-3p, hsa-miR-4296, hsa-miR-6757-3p, hsa-miR-4742-5p, hsa-miR-548aq-5p, hsa-miR-548x-5p, hsa-miR-3190-5p, hsa-miR-4757-5p, hsa-miR-6858-3p, hsa-miR-548c-5p, hsa-miR-651-3p, hsa-miR-1229-3p, hsa-miR-548d-5p, hsa-miR-374b-5p, hsa-miR-328-3p, hsa-miR-6511a-5p, hsa-miR-320b,
hsa-miR-302b-5p, hsa-miR-551b-5p, hsa-miR-3151-3p, hsa-miR-153-5p, hsa-miR-506-3p, hsa-miR-3164, hsa-miR-4271, hsa-miR-6768-3p, hsa-miR-3163, hsa-miR-593-3p, hsa-miR-30b-3p, hsa-miR-2861, hsa-miR-3202, hsa-miR-17-5p, hsa-miR-888-5p, hsa-miR-206, hsa-miR-27b-3p, hsa-miR-6880-5p, hsa-miR-5192, hsa-miR-3156-3p, hsa-miR-1910-3p, hsa-miR-3910, hsa-miR-513b-5p, hsa-miR-33a-3p, hsa-miR-6741-5p,
hsa-miR-140-5p, hsa-miR-6820-3p, hsa-miR-1295b-5p, hsa-miR-4269, hsa-miR-548h-5p, hsa-miR-548g-5p, hsa-miR-4799-5p, hsa-miR-181b-5p, hsa-miR-513a-3p, hsa-miR-301a-3p, hsa-miR-5692a, hsa-miR-5189-5p, hsa-miR-640, hsa-miR-6818-3p, hsa-miR-4727-3p, hsa-miR-362-5p, hsa-miR-4306, hsa-miR-6721-5p, hsa-miR-219a-2-3p, hsa-miR-6072, hsa-miR-154-5p, hsa-miR-126-5p, hsa-miR-136-3p, hsa-miR-8065, hsa-miR-8485,
hsa-miR-6795-5p, hsa-miR-3160-5p, hsa-miR-4465, hsa-miR-6080, hsa-miR-4663, hsa-miR-670-5p, hsa-miR-5708, hsa-miR-6794-5p, hsa-miR-4783-5p, hsa-miR-520g-5p, hsa-miR-7703, hsa-miR-2116-5p, hsa-miR-516b-5p, hsa-miR-1247-3p, hsa-miR-4747-5p, hsa-miR-892a, hsa-let-7i-5p, hsa-miR-6782-5p, hsa-miR-1193, hsa-miR-520h, hsa-miR-5582-3p, hsa-miR-6817-3p, hsa-miR-548aw, hsa-miR-6795-3p, hsa-miR-6849-3p,
hsa-miR-4312, hsa-miR-6743-5p, hsa-miR-141-5p, hsa-miR-6873-5p, hsa-miR-6809-3p, hsa-miR-1251-3p, hsa-miR-6780a-5p, hsa-miR-6867-5p, hsa-miR-4715-3p, hsa-miR-6823-3p, hsa-miR-3612, hsa-miR-6874-5p, hsa-miR-520c-3p, hsa-miR-7160-5p, hsa-miR-3123, hsa-miR-6889-3p, hsa-miR-664b-5p, hsa-miR-1250-3p, hsa-miR-320c, hsa-miR-4316, hsa-miR-214-5p, hsa-miR-4749-5p, hsa-miR-767-5p, hsa-miR-16-5p, hsa-miR-423-3p,
hsa-miR-4756-5p, hsa-miR-374c-5p, hsa-miR-7162-5p, hsa-miR-6754-3p, hsa-miR-383-5p, hsa-miR-6507-3p, hsa-miR-758-5p, hsa-miR-134-5p, hsa-miR-615-3p, hsa-miR-6885-3p, hsa-miR-4769-3p, hsa-miR-877-5p, hsa-miR-3614-3p, hsa-miR-3943, hsa-miR-520f-3p, hsa-miR-223-5p, hsa-miR-4652-3p, hsa-miR-3145-3p, hsa-miR-5093, hsa-miR-208b-5p, hsa-miR-1273h-5p, hsa-miR-544b, hsa-miR-6833-3p, hsa-miR-3121-5p, hsa-miR-6732-3p,
hsa-miR-486-3p, hsa-miR-5695, hsa-miR-4313, hsa-miR-638, hsa-miR-548p, hsa-miR-613, hsa-miR-4457, hsa-miR-450a-1-3p, hsa-miR-587, hsa-miR-1299, hsa-miR-6804-5p, hsa-miR-548bb-5p, hsa-miR-661, hsa-miR-1256, hsa-miR-6500-5p, hsa-miR-20a-5p, hsa-miR-3978, hsa-miR-3613-3p, hsa-miR-219a-1-3p, hsa-miR-3136-3p, hsa-miR-676-5p, hsa-miR-559, hsa-miR-3185, hsa-miR-6895-3p, hsa-miR-524-5p,
hsa-miR-373-5p, hsa-miR-320d, hsa-miR-4729, hsa-miR-766-3p, hsa-miR-4433a-3p, hsa-miR-3118, hsa-miR-4701-5p, hsa-miR-515-5p, hsa-miR-4697-5p, hsa-miR-130a-3p, hsa-miR-548au-5p, hsa-miR-670-3p, hsa-miR-22-5p, hsa-miR-324-5p, hsa-miR-519a-5p, hsa-miR-770-5p, hsa-miR-7154-3p, hsa-miR-4753-3p, hsa-miR-620, hsa-miR-4460, hsa-miR-454-3p, hsa-miR-655-3p, hsa-miR-19a-5p, hsa-miR-6722-3p, hsa-miR-3658,
hsa-miR-4713-5p, hsa-miR-466, hsa-miR-4790-3p, hsa-miR-6832-5p, hsa-miR-155-3p, hsa-miR-550a-3p, hsa-miR-4777-5p, hsa-miR-5687, hsa-miR-548ak, hsa-miR-5196-5p, hsa-miR-20b-5p, hsa-miR-155-5p, hsa-miR-181b-3p, hsa-miR-6871-3p, hsa-miR-548j-5p, hsa-miR-4732-3p, hsa-miR-6513-5p, hsa-miR-31-5p, hsa-miR-548y, hsa-miR-6818-5p, hsa-miR-4789-3p, hsa-miR-6732-5p, hsa-miR-623, hsa-miR-522-5p, hsa-miR-3196,
hsa-miR-6797-5p, hsa-miR-6806-3p, hsa-miR-15a-5p, hsa-miR-4633-3p, hsa-miR-4712-3p, hsa-miR-3144-3p, hsa-miR-6816-5p, hsa-miR-548a-3p, hsa-miR-6864-3p, hsa-miR-1304-3p, hsa-miR-6838-3p, hsa-miR-5187-5p, hsa-miR-940, hsa-miR-1237-5p, hsa-miR-8082, hsa-miR-516b-3p, hsa-miR-4534, hsa-miR-3125, hsa-miR-3606-5p, hsa-miR-4428, hsa-miR-203b-5p, hsa-miR-1285-3p, hsa-miR-127-5p, hsa-miR-8077, hsa-miR-1294,
hsa-miR-548b-3p, hsa-miR-10b-5p, hsa-miR-548i, hsa-miR-1264, hsa-miR-597-3p, hsa-miR-1909-3p, hsa-miR-144-3p, hsa-miR-887-5p, hsa-miR-19b-3p, hsa-miR-4301, hsa-miR-200c-5p, hsa-miR-8069, hsa-miR-7111-5p, hsa-miR-190a-3p, hsa-miR-765, hsa-miR-7156-5p, hsa-miR-548n, hsa-miR-500a-3p, hsa-miR-4251, hsa-miR-548ar-5p, hsa-miR-4435, hsa-miR-2681-5p, hsa-miR-6134, hsa-miR-6744-3p, hsa-miR-372-3p,
hsa-miR-4284, hsa-miR-8061, hsa-miR-128-3p, hsa-miR-30c-2-3p, hsa-miR-4635, hsa-miR-519c-5p, hsa-miR-3180, hsa-miR-6720-5p, hsa-miR-6846-3p, hsa-miR-5571-5p, hsa-miR-4282, hsa-miR-1288-5p, hsa-miR-1321, hsa-miR-298, hsa-miR-6813-5p, hsa-miR-29c-3p, hsa-miR-6761-5p, hsa-miR-5694, hsa-miR-8086, hsa-miR-4699-5p, hsa-miR-3689c, hsa-miR-190b-5p, hsa-miR-6836-5p, hsa-miR-7106-5p, hsa-miR-552-3p,
hsa-miR-567, hsa-miR-5591-3p, hsa-miR-548j-3p, hsa-miR-6512-3p, hsa-miR-1260b, hsa-miR-4796-3p, hsa-miR-548ab, hsa-miR-627-5p, hsa-miR-3928-5p, hsa-miR-548ae-3p, hsa-miR-5194, hsa-miR-5692b, hsa-miR-221-5p, hsa-miR-6845-3p, hsa-miR-1283, hsa-miR-4643, hsa-miR-1238-3p, hsa-miR-3156-5p, hsa-miR-766-5p, hsa-miR-4793-3p, hsa-miR-208a-5p, hsa-miR-581, hsa-miR-4760-5p, hsa-miR-4684-5p, hsa-miR-3180-3p,
hsa-miR-6837-3p, hsa-miR-7-2-3p, hsa-miR-4516, hsa-miR-519b-5p, hsa-miR-548f-5p, hsa-miR-4478, hsa-miR-1277-5p, hsa-miR-202-3p, hsa-miR-186-3p, hsa-miR-4265, hsa-miR-363-3p, hsa-miR-4773, hsa-miR-3160-3p, hsa-miR-1245b-5p, hsa-miR-4693-3p, hsa-miR-656-3p, hsa-miR-340-5p, hsa-miR-373-3p, hsa-miR-3666, hsa-miR-520b-3p, hsa-miR-23a-3p, hsa-miR-302d-3p, hsa-miR-1303, hsa-miR-4733-5p, hsa-miR-410-3p,
hsa-miR-7-1-3p, hsa-miR-3646, hsa-miR-4682, hsa-miR-122b-5p, hsa-miR-4540, hsa-miR-2115-3p, hsa-miR-3925-5p, hsa-miR-4455, hsa-miR-3672, hsa-miR-4713-3p, hsa-miR-4666a-5p, hsa-miR-6826-3p, hsa-miR-3187-5p, hsa-miR-26b-5p, hsa-miR-7847-3p, hsa-miR-4670-3p, hsa-miR-2682-3p, hsa-miR-4802-5p, hsa-miR-7975, hsa-miR-4726-3p, hsa-miR-491-3p, hsa-miR-5580-3p, hsa-miR-3929, hsa-miR-4778-3p, hsa-miR-3688-3p,
hsa-miR-382-5p, hsa-miR-449c-3p, hsa-miR-193b-3p, hsa-miR-4659b-3p, hsa-miR-6882-5p, hsa-miR-875-3p, hsa-miR-29a-3p, hsa-miR-548o-3p, hsa-miR-6843-3p, hsa-miR-586, hsa-miR-196a-5p, hsa-miR-302b-3p, hsa-miR-372-5p, hsa-miR-6887-3p, hsa-miR-603, hsa-miR-1912-3p, hsa-miR-4676-5p, hsa-miR-3616-5p, hsa-miR-744-5p, hsa-miR-4514, hsa-miR-4765, hsa-miR-103a-3p, hsa-miR-4539, hsa-miR-181b-2-3p, hsa-miR-1255b-2-3p,
hsa-miR-642b-3p, hsa-miR-4755-3p, hsa-miR-4442, hsa-miR-219b-3p, hsa-miR-8080, hsa-miR-4287, hsa-miR-185-5p, hsa-miR-654-5p, hsa-miR-4731-5p, hsa-miR-6825-5p, hsa-miR-4714-3p, hsa-miR-5703, hsa-miR-411-5p, hsa-miR-4768-5p, hsa-miR-6892-5p, hsa-miR-148b-3p, hsa-miR-548aj-5p, hsa-miR-130b-5p, hsa-miR-575, hsa-miR-6875-3p, hsa-miR-1-3p, hsa-miR-516a-3p, hsa-miR-4319, hsa-miR-513c-3p, hsa-miR-3680-5p,
hsa-miR-181d-5p, hsa-miR-4743-3p, hsa-miR-642a-3p, hsa-miR-3184-5p, hsa-miR-6891-3p, hsa-miR-500a-5p, hsa-miR-15b-5p, hsa-miR-29b-3p, hsa-miR-539-3p, hsa-miR-25-3p, hsa-miR-5682, hsa-miR-3662
